Organism: Homo sapiens
Source: Human Reference Atlas ASCT+B tables
Organ: spleen
References: O’Malley, Dennis P., Tracy I. George, Attilio Orazi, and Susan L. Abbondanzo. 2009. Benign and Reactive Conditions of Lymph Node and Spleen. American Registry of Pathology. https://doi.org/10.55418/9781933477060.; https://doi.org/10.55418/9781933477060.; https://doi.org/10.1186/s13059-019-1906-x; https://doi.org/10.1002/eji.200425442; Ellyard, J., Avery, D., Mackay, C. and Tangye, S. (2005), Contribution of stromal cells to the migration, function and retention of plasma cells in human spleen: potential roles of CXCL12, IL?6 and CD54. Eur. J. Immunol., 35: 699-708. DOI: 10.1002/eji.200425442

Gene markers (5):
IGHG1+, IGHM+, JCHAIN+, SDC1+, XBP1+

Protein markers (8):
IRF4+, CD27+, CD79a+, CXCR4+, IgM+, CD20+/-, CD138+, CD38++

Cell type: Plasmablast, spleen
Located in: Splenic Cord; Germinal Center; Periarteriolar Lymphoid Sheath (PALS)
